D-galactonate transmembrane transport
Escherichia coli K-12, Gene Ontology annotations

The process in which D-galactonate, the D-enantiomer of galactonate, is transported across a lipid bilayer, from one side of a membrane to the other.

Identifier: GO:0042875
Parent terms: is a carbohydrate transmembrane transport; is a aldonate transmembrane transport
Aspect: biological process
Evidence codes: IDA direct assay; IEA electronic annotation

Genes annotated directly (2):
- dgoT (D-galactonate:H(+) symporter): acts upstream of or within, IDA PMID:31083648
- ytfR (galactofuranose ABC transporter putative ATP binding subunit): involved in, IEA
